RNPC3 (RNA binding region (RNP1, RRM) containing 3)
Homo sapiens, ChIP-Atlas target genes

Method: ChIP-seq peaks within 1 kb of the transcription start site, averaged over public experiments; at most 1,000 genes are listed

Genes ranked by mean peak score (207):
DPP9, PARP2, GSTA4, POLG, DCT, BCAR3, MTRNR2L2, PPP6R3, LASP1, RAB11A, FBXO31, PGK1, RPS29, LUC7L2, FMC1-LUC7L2, FMC1, HMGN4, PLEKHG2, TMEM259, NDUFS7, LTA4H, ALOXE3, METTL26, HSPA6, SACM1L,
ILF2, CCDC107, CFAP418, RNASE4, ANG, TIA1, SHF, FAM86B1, NCOA7, ITSN1, CRYZL1, PRMT5, ENSA, PAMR1, KNL1, SMARCC2, KCTD2, ATP5PD, POLR3E, ABCB8, H2BC11, H2AC11, TSACC, CCT3, CIC,
H4C8, SERBP1, RUMY3, SDCCAG8, CEP170, B4GAT1, B3GALNT2, TMED1, SWSAP1, WBP4, ELF1, UQCRC2, SPAG7, ZNF184, RRM2B, FBRS, ZBTB3, ZDHHC5, OSBP, MED16, ATF7-NPFF, ATF7, HNRNPA2B1, CBX3, QRICH1,
KLHL26, FBXL19, ZNF839, PIP4P1, SF1, SPATC1L, VMAC, NDUFA11, THRAP3, UFD1, CDC45, TPR, ODR4, HNRNPL, DUSP12, TRIM27, G3BP1, TARBP2, TADA3, ARPC4-TTLL3, ARPC4, SRGAP2B, RUMY4, OR1F1, SP1,
PPEF1, MYNN, TOMM40, ATP8B3, OPA3, TSEN34, MBOAT7, SOD2, ACAT2, VPS35, PDIA4, PPAT, PAICS, TMEM80, DEAF1, SLC35E2B, POMT2, GSTZ1, FBXO5, NUP62, IL4I1, ATF5, AP2A1, CASP8AP2, BAZ1B,
SLC27A4, PIK3R2, CNOT3, MTRNR2L8, EXO1, HDGFL2, TRIM28, RNF187, KDM3A, SLC25A19, DNAJC9, PPOX, PSMG1, PPM1B, OSGEP, APEX1, FAM156A, RPS6KA5, DGLUCY, ZBTB5, TNRC6B, SCYL3, RNF31, PSME2, EEF2KMT,
TSNAX, NDUFA2, MAP3K3, IK, NT5C3A, LEPROT, LEPR, ZNF687, TBC1D10B, MYL11, KAT6B, VPS26C, NPAT, ATM, SMDT1, UBE2D3, SNAPC5, SRGAP2, RUMY1, WDR55, GET3, BSDC1, AURKB, DIABLO, RUSC1,
RBM15, SMC3, ADAMTS10, DNM2, GSK3B, KHSRP, ANKHD1-EIF4EBP3, ANKHD1, USP1, SS18, H2BC26, H2AC25, GUK1, TLE4, CD164, RAB40C, PCNX3, P3H1, MAP3K11, OARD1, NFYA, LIN52, ALDH6A1, ZKSCAN8, ZNF473,
VRK3, DRC8, MXD1, L3MBTL1, ZNF391, JRKL, CCDC82
